PFOCR Pathways 2023
Organism: Homo sapiens
Source: Enrichr
Each entry lists genes read from a pathway figure of a published paper.

IL6, XBP1, RTCB, TXNIP, NLRP3, ATF6, EIF2A, ATF4 (PMC7723926 F1)
UVRAG, TP53INP2, ULK2, ULK1, AMBRA1, TRP53INP2, VMP1 (PMC2854249 F1)
TPH1, TDO2, KMO, IDO1, IDO2 (PMC7593679 F1)
RAD51, BLM, XRCC6, RIF1, ATM, BRCA2, RBBP8, NHEJ1 (PMC7407194 F2)
CDKN1A, FASN, TXNIP, ACOT3, KDR, WWP2, ACOT1 (PMC4967210 F5)
SMAD3, SMAD2, SMAD4, GRB2, SMAD7, SMAD6, TGFBR2 (PMC7893118 F1)
MECP2, GLS2, MAX, MYC, SLC1A5, ACO2, GLS, ATG13 (PMC7216265 F2)
AR, COP1, HAT1, CTRL, AK1, EBF1, EBF2, CBL (PMC7925916 F1)
APP, FAAH, TRPV1, S100B, GFAP (PMC7069528 F1)
STAT3, ATM, CD14, HIF1A, TREM1 (PMC7753017 F4)
ATF2, STAT3, XIAP, FAS, BRAF, EGFR, JAK2 (PMC1839882 F9)
GSK3B, APC, LRP6, LRP5, SIK1 (PMC7885408 F9)
PCNA, IL22, STAT3, IL22B, BCL2, AHR, FOXP3 (PMC7468867 F9)
TRAF5, TRAF6, TRADD, IRAK1, NLRP3, IRAK4, TRAF2 (PMC8040227 F2)
CXCL10, IL22, FAS, IL22B, BCL2, TNF, CXCL1 (PMC7563658 F2)
SMAD3, MYD88, PLP2, TIRAP, BTK, HMGB1, TLR4 (PMC7762483 F5)
BIK, APAF1, FAS, BCL2, FADD, POU3F3, BID (PMC7412712 F2)
MVK, SST, DST, GGPS1, KLHL27, MVD (PMC7816079 F5)
CAT, GCH1, STAR, SF1, TLR4 (PMC7765110 F9)
EMX2, FGF8, EYA1, LHX1, FGF2, PAX2 (PMC3180702 F6)
LRRC25, TBK1, G3BP1, TRAF6, IRF3 (PMC7108857 F10)
MMP13, AIP, DMP1, SOST, NFATC1, MMP9, PHEX (PMC7769847 F2)
PLP2, ARNT, PTEN, KRAS, BMI1 (PMC7506147 F1)
EIF4B, GSK3B, PLP2, PTEN, PDK1, EIF4E (PMC7583738 F1)
GNAL, CD86, IFNG, CD80, CD28 (PMC7767850 F3)
PCNA, FANCI, UBE2T, FANCD2, RNF8, RNF40, RNF20 (PMC8037234 F3)
FABP3, PLTP, UBC, CPT2, ILK, LPL, AQP7 (PMC6967385 F2)
RHEB, TRAF6, MLST8, TSC2, ULK1, TSC1, MTOR, ATF4 (PMC7379270 F3)
SFRP5, SFRP2, HDAC3, APC, LRP6, LRP5, DKK1 (PMC7763279 F3)
UVRAG, BCR, ATG101, ULK1, TYR, EGFR, ATG14, ATG13 (PMC7168252 F1)
JUN, IL1R1, TRADD, TRAF2, TYK2, SHE (PMC7997823 F1)
LST1, TPH1, CDK2, ASL, RLF (PMC7559772 F2)
PFKFB3, PFKFB2, PFKL, PDK1, CD44 (PMC7695009 F5)
IL1B, SYNPR, IL6, CYP26B1, CFAP69 (PMC7550584 F3)
XBP1, TRAF2, ATF6, EIF2A, ATF4 (PMC7917218 F1)
IL4, NR1I4, CA2, RAC1, SIK3, GLS (PMC7115894 F4)
PRR11, CDK6, CCNE1, CDK2, PIK3CD, HNF1B, ITCH, EGFR (PMC5566109 F5)
XCR1, CLEC4C, BATF3, CLEC4B1, ID2, IRF8, CLEC9A, PDC (PMC7076373 F1)
NOTCH1, MMP2, CDH1, MMP9, ATR, ATF4, ATG12 (PMC7014214 F2)
GAL, UGCG, GBA1, ST8SIA3, DENND2B, B3GALT4, B4GALNT1 (PMC7866294 F1)
